Organism: Rattus norvegicus
Source: Gene Ontology annotations
Aspect: molecular function
Evidence codes: IBA biological aspect of ancestor; IEA electronic annotation; ISO sequence orthology; ISS sequence or structural similarity

Genes annotated directly (5):
- Fxyd5: enables, IEA; ISO
- Gnb3 (G protein subunit beta 3): enables, ISS
- Oxsr1 (oxidative stress responsive kinase 1): enables, ISO
- Stk39 (serine threonine kinase 39): enables, IEA; ISO
- Unc93a (unc-93 homolog A): enables, IBA

Genes annotated directly: enables, IEA (6):
- Fxyd3
- Fxyd1
- Fxyd2
- Fxyd7
- Fxyd6
- Fxyd4

Further genes annotated to more specific terms (163):
Hpcal4 Dpp6 Tspan13 Kcnb1 Kcnab3 Stim2 Gstm2 Rem2 Cacng8 Cabp1 Arpp19 Gem Ensa Atp2a3 Fkbp1a Itpr1 Scn2b Gpd1l Prkg1 Fhl1 Kcng1 Glrx Nrxn2 Cacna2d3 Cacng4
Nherf1 Kcng3 Fgf11 Bsnd Grm7 Scn3b Ank2 Kcns1 Grm2 Calm3 Dlg1 Stimate Kcnv1 Prkcz Calm1 Prkacb Cav1 Micu1 Lrg1 Lrrc26 Kcne1 Kcnip2 Rem1 Pacsin3 Kcnip1
Prkaca Wnk4 Nedd4l Flna Rrad Clcn2 Stac3 Kcnab1 Cacnb2 Prkcb Mcub Kcnmb3 Kcne3 Cabp4 Nrxn3 Scn1b Kcnip4 Dpp10 Stoml3 Wnk3 Camk2d Kcnmb4 Sgk1 Pias3 Kcne4
Kcna5 Kcnip3 Agt Grm3 Ank3 Adrb2 Ywhah Cacng1 Cav3 Sclt1 Cacng2 Kcnb2 Kcng4 Gnb1 Chrna7 Prss30 Wnk1 Cacnb1 Nos1 Prss8 Akap9 Tnni3 Rangrf Sgk2 Lrrc55
Pde4b Calm2 Scn4b Cacna2d2 Fgf12 Lamp2 Kcnab2 Kcne2 Stx1a Kcng2 Abcc9 Slc5a3 Gnao1 Tmem168 Ano9 Lynx1 Rack1 Cacnb4 Alox15 Kcns3 Snta1 Lrrc38 Pcsk9 Commd1 Stac
Cabp2 Stac2 Wwp2 Tmc7 Sgk3 Stim1 Cftr Kcnmb1 Stom Cacnb3 Rasa3 Fkbp1b Pde4d Kcnf1 Fgf14 Amigo1 Stoml1 Atp2a2 Ptpn3 Cacng7 Lrrc52 Sumo1 Akt1 Kcns2 Ywhae
Kcnmb2 Cacng6 Slc30a1 Tmprss3 Kcne5 Gpld1 Lamp1 Fgf13 Nedd4 Kcnv2 Nrxn1 Gnb2 Gstm7

GO term: ion channel regulator activity
Modulates the activity of a channel via direct interaction with it. A channel catalyzes energy-independent facilitated diffusion, mediated by passage of a solute through a transmembrane aqueous pore or channel.
Identifier: GO:0099106
Parent terms: is a channel regulator activity
Child terms with annotated genes: calcium channel regulator activity (57); ion channel inhibitor activity (44); potassium channel regulator activity (69); sodium channel regulator activity (36); chloride channel regulator activity (6)
